Organism: Escherichia coli K-12
Source: Gene Ontology annotations
Aspect: biological process
Evidence codes: NAS non-traceable author statement

Genes annotated directly (1):
- sufE (sulfur carrier protein SufE): involved in, NAS PMID:14644425

Complexes and other annotated entities (1):
- SufE complex: involved in, NAS PMID:14644425

Further genes annotated to more specific terms (24):
- nfuA (iron-sulfur cluster carrier protein NfuA)
- cyaY (frataxin CyaY)
- erpA (iron-sulfur cluster insertion protein ErpA)
- sufA (iron-sulfur cluster insertion protein SufA)
- ytfE
- sufD (Fe-S cluster scaffold complex subunit SufD)
- iscA (iron-sulfur cluster insertion protein IscA)
- ibaG (acid stress protein IbaG)
- hscA
- csdA (cysteine sulfinate desulfinase)
- iscX (accessory)
- iscU (scaffold protein for)
- bolA (DNA-binding transcriptional dual regulator BolA)
- iscS (cysteine desulfurase IscS)
- sufS (L-cysteine desulfurase)
- grxD (glutaredoxin 4)
- fpr (flavodoxin/ferredoxin-NADP(+) reductase)
- mrp (P-loop NTPase family protein Mrp)
- tusA (sulfur transfer protein TusA)
- cysM (cysteine synthase B)
- hscB
- sufB (Fe-S cluster scaffold complex subunit SufB)
- fdx (reduced ferredoxin)
- sufC (Fe-S cluster scaffold complex subunit SufC)

GO term: metallo-sulfur cluster assembly
The incorporation of a metal and exogenous sulfur into a metallo-sulfur cluster.
Identifier: GO:0031163
Synonyms: metal-sulfur cluster assembly; metallo-sulphur cluster assembly
Parent terms: is a cellular component assembly
Child terms with annotated genes: iron-sulfur cluster assembly (25); metal incorporation into metallo-sulfur cluster (1)
